Organism: Mus musculus
Source: miEAA, NPInter precursor

microRNAs (5):
mmu-mir-145a mmu-mir-224 mmu-mir-27a mmu-mir-27b mmu-mir-208b

microRNA set: NONMMUG038253
